Organism: Homo sapiens
Source: DSigDB
Evidence: ChEMBL activity

Targets (1):
- OPRK1 (opioid receptor kappa 1): IC50 500.0 nM; IC50 779.0 nM

Compound: nalmefene
